# Colon C70 PDB:200066 C70 CRC65

Organism: Homo sapiens
Source: Enrichr library ProteomicsDB 2020
Set type: proteins with high abundance in a cell line or tissue by mass spectrometry
Resource: https://www.proteomicsdb.org/

Genes (421):
MICALL2, AUH, CHMP4C, SAP30L, CEACAM6, WIPI1, KLC4, NUDT5, TSPAN8, STARD13, NADSYN1, ENOSF1, MYH14, LIMA1, AMACR, HMGCS2, UCHL3, STMN3, ERLIN1, SCLY, USP40, RAB25, SFXN5, MPZL1, SPINT1,
PEBP1, SORL1, TSLIG3C, ACAT2, TSPAN1, NGEF, TMED4, PIGN, PAK1, PNKD, GCHFR, KRTCAP3, FHIP1B, HNMT, CMBL, PEX1, HDHD3, PCCB, SCIN, MPZL2, TDP2, TOM1L1, MAL2, ACO1, TM9SF4,
ACAA1, WASL, TCF7L2, ABHD14B, GATC, PLEKHA7, TEP1, ARHGAP32, BPNT1, SLC7A6, HEPH, TPPP3, ABCC3, ARHGAP26, TMEM164, AHDC1, LSS, CYP27A1, PECR, LARP6, GLB1, FXYD3, ADCK5, TMSB4X, ACBD5,
COMMD9, PBLD, CYCS, TRERF1, ZDHHC20, GGPS1, ARHGEF10L, NEK3, ASB9, FDPS, S100P, LNPK, TTC21B, POLI, PRDX5, DGAT1, RILP, CRYL1, IDH1, PRUNE2, MYO1D, ALDH1L1, COXFA4L3, USP54, GIPC2,
REPS2, ACSL5, TRIM3, SDCBP2, SFXN4, PHF12, PYROXD1, PCK1, ANXA4, CAT, GGH, CHMP4B, KRT20, ITPA, SENP6, NEO1, SNX30, PEX26, AK1, FSD1L, HNF4A, SNX7, ARID5B, BPHL, NUDT15,
EML4, DHCR7, TMEM181, PAFAH1B2, EPHX2, GALNT5, TRIM2, LGALS4, SLC9A8, AGMAT, MPST, GLCE, ARHGEF5, MZT2B, PLEKHA6, PTAR1, EIF4A2, FABP1, AGR2, FRK, SIK2, ALG12, ACADS, GSTK1, DHRS3,
AKR1B10, IDH2, DOCK9, GOLIM4, CPT1A, EPS8L3, EPC1, ATP9A, SNAP29, ENTPD6, SLC67A1, PANK1, CHDH, LYST, JAG1, NDRG1, DBI, P2RX4, PEX6, PDZD11, MUC13, CKMT1B, CEACAM5, ACSF2, NUDT12,
EI24, GUSB, MOB2, ASL, TPCN1, TJP3, FUT4, PRR15, NABP2, GPA33, DHRS11, SLC35A1, HSDL2, TCEA3, PAPSS2, MYO1A, TSC22D1, ELF3, PRR15L, ARFIP2, MMAB, BCOR, TMCC1, HAGH, ARHGAP39,
BARD1, ADAT1, NAP1L4, OPLAH, FAAP100, TST, TYW1, ARG2, CASP10, PCMTD1, KHK, PRDX2, GALM, ST3GAL4, GOT1, POR, ITSN1, PDHB, PLP2, RBFA, DDAH1, PKIB, ESD, PICK1, TAF8,
ACAD11, FITM2, CADPS, NAPB, CNNM4, ASRGL1, ZDHHC6, CA12, WNK2, MANSC1, HOOK1, CKB, ZBTB2, ACSS2, ATP1A3, DDC, MAOA, TM9SF2, SPRYD7, TACC2, ANKS4B, ENTPD5, PARP4, CLSTN1, RAP1GAP,
NDRG3, REPIN1, ZFP36L2, PDE3B, TMEM168, DNM2, MCTP2, SPR, POF1B, MAPRE3, RECQL5, CMTM4, PFKFB3, CISD1, ABHD6, ERCC5, SPPL2B, LRRC57, LCLAT1, WDR13, ARHGAP8, CDH17, RALGAPA2, EPB41L4B, DPEP1,
ALDH18A1, NHSL3, FERMT1, KIAA1217, GGCT, KIF16B, SELENBP1, REST, PLBD1, MLXIP, RAB3IP, CMPK1, PDXDC1, NAXD, TNRC18, GPI, NIPSNAP2, ACO2, ANKRD22, POLL, TMEM128, CDH1, ACSS1, NFKBIB, CARS2,
NKIRAS2, NDRG2, GALNT4, CBFA2T2, ZKSCAN1, LMO7, LGALS3, SRI, PLIN2, PFKFB2, OGDHL, SLC27A2, CDS1, PCCA, TMT1B, CUX1, COL17A1, MYO7B, KBTBD11, STBD1, ARHGEF40, HSD11B2, SLC41A3, GORASP1, EHHADH,
CHCHD10, FCER1G, GAB1, MVP, GPT2, GPSM2, ARSL, RSBN1L, ST14, ZDHHC3, MKRN1, PRTFDC1, USH1C, SEPTIN11, ADAP1, TYW5, CES2, IMPA2, GNG4, GPD1L, TNRC6C, SBF2, GSTP1, CASK, HEXB,
LRRC1, LZTFL1, CGREF1, ITPKA, SULT1A3, SHTN1, DIAPH2, PPP1R1B, IFRD1, ZNF629, PCBD1, VIL1, ATP1B1, HTATIP2, IRS2, HEBP1, ARHGEF35, TMEM120A, BTD, ITGB8, THEM6, SYAP1, CLDN4, CHCHD2, RGL2,
SHMT1, CTTN, QPCT, CNDP2, CTNNB1, HIBADH, RAB20, SNX4, ACOT11, PLEKHA1, ALDH2, AKR7A3, CSPP1, KLF5, LATS1, EEPD1, NEDD4, ATP8B1, BDH1, CCDC33, PAFAH2, PHF21A, PNMA2, FBXO11, PCDH1,
ESRRA, NDFIP2, MLX, NEBL, STAP2, D2HGDH, UPF3A, AKAP1, ARF5, PM20D2, ETHE1, GMDS, TPI1, SIAE, SLC26A2, GPX2, PHYH, GIPC1, ZBTB40, SERPINB5, ALDOC
